Organism: Danio rerio
Source: FishEnrichr library GO Biological Process GeneRIF Predicted zscore
Set type: genes predicted for the term from their co-expression with genes already linked to it

Genes (43):
- abcc6a (ATP binding cassette subfamily C member 6a)
- actn2b (actinin, alpha 2b)
- agr2 (anterior gradient 2)
- aicda (activation induced cytidine deaminase)
- asic1a (acid sensing ion channel subunit 1a)
- avpr1aa (arginine vasopressin receptor 1Aa)
- avpr1ab (arginine vasopressin receptor 1Ab)
- bmp10 (bone morphogenetic protein 10)
- bmp3 (bone morphogenetic protein 3)
- cap2 (cyclase associated actin cytoskeleton regulatory protein 2)
- elovl5 (ELOVL fatty acid elongase 5)
- entpd5a (ectonucleoside triphosphate diphosphohydrolase 5a)
- gcgrb (glucagon receptor b)
- gdnfa (glial cell derived neurotrophic factor a)
- hsp70.3 (heat shock cognate 70-kd protein, tandem duplicate 3)
- hsp90aa1.2 (heat shock protein 90 alpha family class A member 1, tandem duplicate 2)
- hspb7 (heat shock protein family B (small) member 7)
- ifng1r (interferon gamma related)
- ihhb (Indian hedgehog signaling molecule b)
- ldb2a (LIM domain binding 2a)
- ldb3a (LIM domain binding 3a)
- lgr4 (leucine rich repeat containing G protein-coupled receptor 4)
- lhcgr (luteinizing hormone/choriogonadotropin receptor)
- lrrc39 (leucine rich repeat containing 39)
- mical2a (microtubule associated monooxygenase, calponin and LIM domain containing 2a)
- msrb3 (methionine sulfoxide reductase B3)
- mul2 (mitochondrial E3 ubiquitin protein ligase 2)
- nkx2-5 (NK2 homeobox 5)
- nppa (natriuretic peptide A)
- nr5a1a (nuclear receptor subfamily 5, group A, member 1a)
- ntn5 (netrin 5)
- plekha7a (pleckstrin homology domain containing A7a)
- popdc1 (popeye domain cAMP effector 1)
- popdc2 (popeye domain cAMP effector 2)
- rnf207b (ring finger protein 207b)
- scube1 (signal peptide, CUB domain, EGF-like 1)
- shhb (sonic hedgehog signaling molecule b)
- sim1a (SIM bHLH transcription factor 1a)
- slc4a3 (solute carrier family 4 member 3)
- smad9 (SMAD family member 9)
- tgfb1a (transforming growth factor, beta 1a)
- tnnt2a (troponin T type 2a (cardiac))
- tpm4a (tropomyosin 4a)

Gene set: regulation of calcium-mediated signaling (GO:0050848)
